CTCF CARDIACFIBROBLAST HG19
Homo sapiens, ChEA3, ENCODE ChIP-seq library

Content: genes bound by the factor in one ENCODE ChIP-seq experiment

Putative targets (1791):
AAAS, AADAT, AAMP, AANAT, AARS2, ABCA15P, ABCA17P, ABCA2, ABCB7, ABCC10, ABCD2, ABCD4, ABCE1, ABHD14A, ABHD14A-ACY1, ABHD14B, ABHD4, ABHD6, ABHD8, ABLIM3, ABR, ACAD10, ACAT1, ACBD6, ACCS,
ACKR3, ACOT13, ACOX3, ACP2, ACTA2, ACTL8, ACYP2, ADAM17, ADAM28, ADAM32, ADAMTS1, ADAMTSL5, ADAP1, ADCYAP1, ADD2, ADGRE5, ADGRG3, ADGRL2, ADPRS, ADSS2, AFMID, AGAP2-AS1, AGFG1, AGMO, AHCY,
AKAP12, AKIP1, ALCAM, ALDH7A1, ALG10, ALG13, ALG5, ALKBH2, ALKBH5, ALOXE3, AMFR, AMIGO3, ANAPC4, ANAPC7, ANGPT2, ANGPTL2, ANK3, ANKFY1, ANKIB1, ANKRD18DP, ANKRD2, ANKRD20A5P, ANKRD31, ANKRD44, ANKRD45,
ANKRD46, ANKRD52, ANKS6, ANO3, ANO6, ANP32B, ANTXR1, ANXA2P2, AOX1, AP4E1, APBA3, APBB1, API5, APOBEC3F, APP, AQP10, AQP3, AQR, ARF4, ARF6, ARFGEF2, ARL2, ARL2-SNX15, ARL4A, ARL6,
ARL6IP6, ARL8B, ARMC10, ARMC5, ARMCX5-GPRASP2, ARPC2, ARPC3, ARPC4-TTLL3, ARSA, ARSK, ASAH1, ASB13, ASB6, ASB8, ASF1A, ASNS, ATAD1, ATAD2B, ATF2, ATG16L1, ATG16L2, ATG7, ATN1, ATOX1, ATP5ME,
ATP6V0B, ATP6V0E2, ATP6V1C1, ATP6V1D, ATP6V1G1, ATP6V1G2, ATXN7L1, AXIN1, B3GAT3, B3GLCT, B4GALNT1, B9D1, BACE1, BACH2, BAK1, BAMBI, BANK1, BATF2, BBS10, BBS2, BBS5, BCAR3, BCAS4, BCAT2, BCL2L1,
BCL2L13, BCRP2, BDH2, BECN1, BEND3, BICRA, BIRC2, BIRC3, BLM, BMPER, BNIP1, BOD1L1, BOLA3, BOLA3-DT, BOLL, BORCS5, BPGM, BRAT1, BRD7, BRF2, BRIX1, BRMS1, BTBD18, BTC, C1QBP,
C1QL4, C1QTNF1, C1RL, C1S, C2CD4A, C5AR1, CA13, CAB39, CAB39L, CACNG7, CAD, CADM1, CAGE1, CALB2, CALCRL, CALR3, CAMK2D, CAMK4, CAMLG, CAPN1, CARD8-AS1, CARM1, CASP2, CASP3, CASP7,
CATSPER4, CATSPERD, CATSPERT, CAV1, CBLN2, CBR4, CC2D1B, CCBE1, CCDC142, CCDC144A, CCDC144NL, CCDC149, CCDC150, CCDC59, CCDC6, CCDC69, CCDC83, CCDC88A, CCDC90B, CCNB1, CCND1, CCNP, CCNT1, CCNT2, CCNYL1,
CCZ1, CCZ1B, CD274, CD80, CD82, CDADC1, CDC37L1, CDC42SE1, CDC73, CDCA8, CDH11, CDK17, CDK20, CDKN2B, CDKN2B-AS1, CDS2, CEBPA, CELF1, CENPF, CENPL, CENPP, CENPV, CEP104, CEP120, CEP135,
CEP20, CEP350, CEP57L1, CERCAM, CES3, CETN4P, CFAP251, CFAP52, CFAP58, CFDP1, CGB1, CGB2, CGRRF1, CHAC2, CHCHD5, CHD1L, CHD9, CHGB, CHMP5, CIAO3, CIB2, CILK1, CIPC, CIRSR, CISD3,
CITED2, CKAP5, CLASP2, CLCF1, CLDN1, CLDN11, CLGN, CLIP3, CLNS1A, CLOCK, CLPP, CLTB, CLU, CLUHP3, CLUL1, CMPK1, CNIH1, CNNM3, CNOT2, COBLL1, COG2, COG8, COIL, COL21A1, COL4A1,
COL6A2, COL6A4P1, COL8A2, COMMD4, COMMD6, COMMD8, COMTD1, COPG2, COPS4, COPS7A, COPS8, COQ10A, COQ10B, COQ2, COX6A1, COXFA4L2, CPE, CPEB3, CPNE2, CPNE4, CPSF1, CRACR2A, CRBN, CREB3L4, CREBBP,
CREG2, CREM, CRLF3, CRYBB2P1, CSPP1, CSTF2, CSTF3, CT62, CTNNA2, CTPS1, CTR9, CTSC, CUX1, CWF19L2, CXCL1, CXCL2, CXCL3, CYB561D1, CYB5B, CYP2R1, CYP4V2, CYP51A1, CYP7B1, CYRIB, DAB2,
DAPK3, DARS2, DAZAP2, DBNDD1, DCLRE1B, DCTN1, DDHD2, DDOST, DDX46, DDX47, DDX50, DDX6, DECR1, DEF6, DEF8, DEFB135, DENND2C, DENND4B, DENND6B, DENR, DEPDC1, DET1, DEXI, DFFB, DGAT1,
DHRS13, DHRS7, DHX34, DHX58, DIP2B, DIRC3, DKK1, DMAP1, DNAJC11, DNLZ, DNM1, DNM1L, DNMT3A, DOC2GP, DOCK6, DOP1A, DPEP3, DPH7, DPP8, DPP9, DPY19L1, DPYSL3, DRC2, DRG2, DTD1,
DTWD2, DUSP11, DUSP12, DYNC1I1, DYNLL1, DYNLT2, DYNLT5, DYRK3, EAPP, EARS2, ECD, ECE2, ECHDC2, ECI1, EDAR, EDEM2, EDN1, EEA1, EEF1AKMT2, EFHD1, EHD1, EHD2, EI24, EID2, EID2B,
EIF2AK3, EIF2B4, EIF2D, EIF3G, EIF4EBP3, EIPR1, ELL, ELMOD1, ELOVL3, EMC9, EML5, EMP2, ENC1, ENDOG, EOMES, EP300, EP400, EPB41L2, EPDR1, EPM2A, EPRS1, ERBB3, ERCC6, ERGIC3, ERICH6,
ERLIN2, ERMN, ERMP1, ESM1, ESR1, ETV7, EXD1, EXD3, EXOG, EXOSC4, EXOSC6, EXT2, EXTL3, F10, F2R, F5, FABP5, FADS1, FADS2, FAM124A, FAM131C, FAM133B, FAM13B, FAM149B1, FAM161B,
FAM162A, FAM171A2, FAM171B, FAM199X, FAM225A, FAM225B, FAM3C, FAM43A, FAM50B, FAM66B, FAM66C, FAM66D, FAM8A1, FANCA, FASN, FASTKD5, FBXL7, FBXL9P, FBXO34, FBXO4, FBXO43, FBXO46, FBXO47, FBXO6, FBXO7,
FBXO9, FBXW5, FCHO2, FCHSD2, FGD6, FGF7, FGFBP2, FHIP2A, FIBCD1, FIBP, FIS1, FITM2, FLNB, FLOT2, FLRT3, FLT3LG, FNDC1, FNTB, FOXA3, FOXD2, FOXM1, FOXN2, FRG1, FRK, FRMD4B,
FRY, FSCN1, FTSJ3, FUCA1, FUT4, FXR1, FXR2, FYN, FZD4, G6PC3, GAB1, GAB2, GABPB2, GALNT14, GALNT4, GAMT, GAPVD1, GAR1, GATA6, GATAD1, GCHFR, GDE1, GDF15, GDPD1, GEM,
GEMIN4, GFM1, GGACT, GGNBP1, GGT7, GHITM, GJC3, GLIPR1L2, GLIS3, GLTP, GLUD2, GMPS, GNAS, GNPDA1, GNPDA2, GOLM1, GOLPH3, GOLPH3L, GORASP1, GORASP2, GOSR1, GOT2, GPATCH2, GPBP1, GPCPD1,
GPD1, GPR160, GPR176, GPR19, GPR37L1, GPRC5B, GPRIN1, GPSM2, GRAMD1C, GREB1L, GRIA4, GRIK4, GRIN2C, GRK4, GRM1, GRPR, GSE1, GSTA4, GSTM1, GSTP1, GSTZ1, GTF3C4, GTPBP10, GTPBP8, GUCY1B1,
GUK1, GUSBP4, GYS1, H1-1, H2BC15, H3C1, H4C4, H4C9, HAAO, HACL1, HACL2, HADHA, HAUS6, HBQ1, HCG25, HDAC11, HDDC3, HEATR5A, HEBP2, HECTD2, HECW2, HERC3, HES1, HEXB, HEXIM2,
HGF, HIBCH, HIF1AN, HINT1, HINT3, HIPK1, HIVEP2, HLCS, HMBOX1, HMGN3, HMGXB3, HMSD, HNRNPUL1, HOMER3, HOOK2, HPD, HPS6, HRH1, HS1BP3, HS3ST1, HS3ST3B1, HSBP1L1, HSD17B6, HSD3B7, HSPA2,
HSPA4L, HSPH1, HTR1E, HTR7, HYCC2, HYKK, HYOU1, IARS1, IBA57, IER2, IER3IP1, IFFO1, IFI27L2, IFI35, IFITM2, IFT38, IFT46, IFT70B, IFT74, IGBP1, IGF1, IKBIP, IL17RC, IL6R, ILK,
IMPDH2, INCENP, INHBE, INKA2, INO80D, INPP5B, INPP5F, INSYN2B, INTS1, INTS3, INTS5, INTS9, IQGAP2, IRAG1-AS1, IRAK2, IRAK4, IRF9, ITFG1, ITGA1, ITGA10, ITGAV, ITGB1BP1, ITGB3, ITPK1, ITPRIPL2,
IWS1, JADE1, JADE2, JAK2, JDP2, KAT2B, KAT5, KAT6B, KATNA1, KCNF1, KCNJ11, KCNJ6, KCNS1, KCNT1, KCTD10, KCTD12, KCTD18, KCTD19, KDELR1, KDM3B, KEAP1, KHDC4, KHK, KIAA0040, KIAA1191,
KIF20B, KIF21A, KIF26B, KIF27, KIFAP3, KITLG, KIZ, KLF12, KLHDC9, KLHL27, KLHL29, KMT2E, KMT2E-AS1, KRABD5, KRI1, KRIT1, KRR1, KRTCAP2, KY, LACTB2, LAMA2, LAMB2, LAMTOR5, LANCL1, LENG1,
LIMS2, LIN37, LIN7A, LIN7B, LIN7C, LIN9, LINC00240, LINC00473, LINC00475, LINC02389, LITAF, LIX1, LMBR1L, LMCD1, LMNB1, LMO1, LPAR1, LPGAT1, LPIN1, LPIN3, LRIF1, LRP2, LRRC36, LRRC42, LRRC47,
LRRC59, LRRC71, LRRC8C, LRRC8C-DT, LRRFIP2, LRRK2, LRRTM3, LRWD1, LSM11, LSM5, LTBR, LXN, LYRM2, MALAT1, MALL, MAMLD1, MAN2A1, MAN2C1, MANBA, MAP1LC3C, MAP3K15, MAP3K20, MAP4K5, MAPK1IP1L, MAPT,
MARCHF8, MAST1, MAT2B, MATK, MAU2, MB, MB21D2, MBD2, MBNL1-AS1, MBTPS2, MCFD2, MCIDAS, MCM3, MCM3AP-AS1, MCM8, MDC1, MDM2, MDP1, MED10, MED11, MED12L, MED13, MED17, MED25, MED28,
MED4, MELTF-AS1, MEST, MESTIT1, METAP1, METTL2A, METTL2B, METTL9, MFGE8, MGA, MICAL1, MICU2, MIEN1, MIF4GD, MINDY2, MIR100HG, MIR1281, MIR130A, MIR1322, MIR152, MIR155HG, MIR1915, MIR197, MIR22, MIR2277,
MIR3188, MIR3191, MIR31HG, MIR330, MIR3928, MIR3939, MIR4322, MIR614, MIR663A, MIS18BP1, MKKS, MKNK2, MLLT11, MLLT3, MME, MMP10, MMP15, MNAT1, MND1, MNT, MOB1B, MOB3B, MORF4L2, MORN4, MOXD1,
MPP2, MPPED2, MREG, MRM1, MRM3, MRPL12, MRPL17, MRPL19, MRPL22, MRPL23, MRPL34, MRPL38, MRPL39, MRPL44, MRPL58, MRPS18A, MRPS2, MRPS28, MRPS31, MRPS33, MS4A15, MSANTD4, MSL1, MT1DP, MTCH2,
MTDH, MTERF1, MTFMT, MTFP1, MTG2, MTHFD1L, MTIF2, MTMR6, MTMR9, MTMR9LP, MUS81, MYB, MYBL1, MYCBP, MYH10, MYH7B, MYO18A, MYOF, MYSM1, MZT2B, N4BP1, N4BP2, NAA20, NAA35, NABP2,
NADK2, NAE1, NANP, NAPB, NAT10, NBEA, NBL1, NBN, NBPF10, NBPF9, NCAPD3, NCBP2, NCEH1, NCKAP1, NCKIPSD, NCOA3, NCOA4, NCOA5, NCOR1, NCSTN, NDC1, NDRG1, NDST3, NDUFA7, NDUFA8,
NDUFAF3, NDUFAF4, NDUFB11, NDUFB7, NDUFB9, NDUFC2, NDUFC2-KCTD14, NDUFS7, NDUFV1, NECAP2, NEDD4, NEGR1, NEK5, NELFA, NEURL3, NFE2, NFKBIA, NFKBIL1, NFS1, NFU1, NHEJ1, NIBAN2, NIFK, NIP7, NIPSNAP2,
NKIRAS1, NKTR, NLE1, NLRX1, NME9, NMNAT1, NMT2, NMUR1, NOAZFP, NOB1, NOC3L, NOCT, NOD1, NOL11, NOL7, NOL8, NOL9, NOM1, NOP10, NOP53, NOXA1, NPM2, NPPC, NPR1, NR2C1,
NR4A3, NRF1, NRG2, NRIP2, NRP2, NRTN, NSMAF, NSMCE1, NSMCE4A, NTHL1, NTRK1, NTRK2, NUCB1, NUDT17, NUDT22, NUMB, NUP205, NUP43, NUP62, NUS1, OAF, OAZ1, OCRL, ODAD1, ODAD3,
ODF2L, OGFRL1, OMA1, OR2L13, OSBPL10, OSBPL6, OSGEPL1, OTUD7B, OVCA2, OXTR, P2RY1, P3H4, P4HA1, P4HTM, PACC1, PACSIN3, PAICS, PAIP2, PAK1, PAK6, PALM2AKAP2, PALM3, PAQR8, PARL, PARP1,
PARP3, PARVA, PBLD, PCCB, PCDHA4, PCDHAC1, PCDHB10, PCDHB12, PCDHB18P, PCDHB2, PCDHB5, PCDHB7, PCDHGA11, PCDHGA12, PCDHGA2, PCDHGB7, PCGF5, PCGF6, PCNA, PCNX1, PCOLCE, PCSK5, PDCD11, PDCL3, PDE12,
PDE3B, PDE4A, PDGFD, PDRG1, PDS5A, PDS5B, PDSS2, PDZD9, PELI2, PEMT, PES1, PF4V1, PFDN4, PFDN5, PFKFB2, PHACTR4, PHAX, PHC3, PHKB, PHKG1, PICK1, PIGC, PIGH, PIGO, PIGU,
PIGW, PIH1D2, PIK3IP1, PIN1, PINK1, PIPOX, PIR, PISD, PKIG, PKN2, PKN3, PKNOX2, PLA2G3, PLEKHA8P1, PLEKHJ1, PLK2, PLK3, PLPP3, PLPP6, PLRG1, PLXNB3, PMPCB, PODNL1, POFUT3, POLDIP3,
POLH, POLM, POLR1F, POLR2C, POLR2H, POLR2J, POLR2J3, POLR2J4, POLR3A, POLR3B, POLR3E, POLRMT, POM121, POMT2, POU2F1, POU5F2, PPA2, PPAT, PPID, PPIF, PPIH, PPM1F, PPM1N, PPP1CA, PPP1CB,
PPP1R14A, PPP1R14B, PPP1R37, PPP1R9A, PPP2CB, PPP4R3B, PPP6C, PPT1, PRAME, PRDM1, PRDX3, PRDX5, PRECSIT, PRICKLE2, PRICKLE3, PRIM1, PRKCQ, PRKRA, PRMT7, PRPF18, PRPF40B, PRPF6, PRR16, PRSS12, PRSS21,
PRSS30P, PRSS50, PRTFDC1, PRTG, PSD3, PSMB5, PSMC3IP, PSMD8, PSMG2, PTGER1, PTGS2, PTP4A2, PTPN11, PTPN13, PTPRE, PTPRK, PTPRM, PUDP, PUS7L, PWWP2A, PXDC1, PXYLP1, PYGO2, QDPR, QRFP,
QRICH1, QSOX1, R3HCC1, RAB11A, RAB11FIP2, RAB12, RAB14, RAB18, RAB1A, RAB24, RAB5B, RAB6A, RABGGTA, RAD1, RAD21-AS1, RAD51D, RALGAPA1, RANBP9, RAPGEF3, RARS1, RASGEF1C, RASGRP1, RBBP6, RBM10, RBM17,
RBM34, RBM45, RBM48, RBPJ, RBPJL, RCC2, REEP5, REPS1, RERG, RETREG2, REXO2, RFESD, RFT1, RFXAP, RGMB, RGPD8, RGS9, RHOB, RHOC, RHOT1, RHOT2, RIDA, RIMS1, RINT1, RIT1,
RND1, RNF123, RNF135, RNF141, RNF144A, RNF146, RNF152, RNF185, RNF216, RNF216P1, RNF217-AS1, RNF220, RNF39, RNF6, RNF7, RNLS, ROMO1, ROR1, RORA, RP9, RP9P, RPGR, RPIA, RPL10A, RPL11,
RPL15, RPL23A, RPL26, RPL26L1, RPL27A, RPL3, RPL36, RPL36A, RPL36A-HNRNPH2, RPL36AL, RPL38, RPL39L, RPL5, RPL7L1, RPP14, RPP40, RPS11, RPS15, RPS16, RPS17, RPS20, RPS4X, RRP1, RRP8, RRS1,
RSAD1, RSBN1L, RSF1, RSL24D1, RSPH3, RTN1, RUBCN, RUFY2, RUFY4, RUSC2, RUVBL2, RWDD3, RWDD4, S100A1, SAAL1, SAE1, SARAF, SASS6, SBK2, SCAF8, SCAMP1, SCAP, SCARA5, SCG2, SCN2A,
SCN3A, SCN9A, SCO1, SCO2, SCRN2, SCRN3, SDC1, SDC2, SEC14L1, SEC62, SECISBP2L, SELENOK, SELL, SEMA3C, SEMA3G, SEPSECS, SEPTIN2, SERPINB1, SERPINB9, SERTAD2, SETD1A, SETD7, SETDB1, SF3A3, SFI1,
SGCE, SGCZ, SGSM3, SGTA, SH3BGRL3, SH3GLB1, SH3KBP1, SH3PXD2A, SHCBP1, SHMT2, SHTN1, SIKE1, SINHCAF, SIRT4, SKA3, SKIL, SLAIN2, SLC14A2, SLC16A1, SLC16A14, SLC16A9, SLC19A1, SLC19A2, SLC22A17, SLC25A18,
SLC25A22, SLC25A37, SLC25A38, SLC25A4, SLC25A48, SLC25A5-AS1, SLC25A51, SLC26A6, SLC27A2, SLC2A11, SLC31A2, SLC33A1, SLC35A1, SLC35B1, SLC35G2, SLC36A1, SLC37A2, SLC37A3, SLC38A11, SLC38A4, SLC44A3, SLC48A1, SLC4A8, SLC50A1, SLC60A2,
SLC61A1, SLC6A15, SLC6A17, SLC7A11, SLC7A6OS, SLC9A5, SLIT3, SMARCD1, SMPDL3B, SMTNL2, SNAI3-AS1, SNAPC5, SNAPIN, SNAR-G1, SNAR-G2, SNAR-H, SNHG11, SNHG12, SNHG20, SNHG7, SNORD111B, SNORD1C, SNORD32A, SNORD42B, SNRNP40,
SNRPD1, SNTB1, SNU13, SNX13, SNX17, SNX19, SOAT1, SOCS2, SORL1, SOS1, SOX13, SOX5, SP110, SP3, SPAG17, SPAST, SPATA2L, SPATS2, SPATS2L, SPC25, SPECC1, SPECC1L, SPEF2, SPG11, SPOCD1,
SPOCK1, SPOPL, SPRED2, SPRYD4, SPTY2D1, SREK1IP1, SRGAP1, SRGAP3, SRP14, SRRM3, SRRT, SRSF10, SRSF3, SRSF4, SRSF9, STAG1, STAG2, STAM2, STARD3, STARD7, STBD1, STEAP1, STEAP1B, STEAP2, STIP1,
STK17B, STK4, STX16, STX16-NPEPL1, STX18, STX18-AS1, STYK1, SUCLA2, SUGT1P3, SULF2, SUMF2, SV2B, SYCE3, SYNE2, SYNGR4, SYS1, TAB1, TADA1, TADA3, TAF15, TAF1C, TAFA2, TAMM41, TARS2, TATDN1,
TBC1D14, TBC1D22A, TBPL2, TBX1, TBX6, TCF7L2, TCHP, TCN2, TCTN1, TCTN3, TEKT2, TEKT4P2, TEN1, TEN1-CDK3, TESK2, TEX22, TFAP4, TGFBI, TGOLN2, THAP2, THOC2, THUMPD1, THYN1, TICAM1, TIFA,
TIGD7, TIMCC, TIMM8B, TIMP2, TIPARP-AS1, TIPRL, TIRAP, TK1, TLCD1, TLCD5, TLE3, TLL2, TLR1, TLR10, TLR6, TM2D3, TM4SF1, TMBIM1, TMBIM4, TMC4, TMC7, TMCO1, TMED1, TMED3, TMEFF2,
TMEM106C, TMEM107, TMEM11, TMEM120A, TMEM128, TMEM14A, TMEM150A, TMEM18, TMEM184A, TMEM205, TMEM208, TMEM221, TMEM222, TMEM223, TMEM242, TMEM39A, TMEM44, TMEM51, TMEM65, TMF1, TMOD3, TMOD4, TMT1B, TMX4, TNFRSF10B,
TNFRSF21, TNNT3, TNRC18, TNS1, TNS3, TOM1L1, TOMM20L, TOMM22, TOMM7, TOPORS, TOR1AIP2, TOR2A, TOX4, TP53, TP53I11, TPD52L1, TPGS2, TPH2, TPPP3, TPST1, TRAF6, TRAK1, TRAM1, TRAPPC11, TRAPPC5,
TRIM37, TRIM47, TRIM52, TRIP4, TRMT10B, TRMT13, TRMT44, TRMT6, TRPC4AP, TRPT1, TSEN2, TSFM, TSLIG3C, TSNAXIP1, TSPAN6, TSSK3, TSSK6, TTC13, TTC21A, TTC33, TTC5, TTLL4, TTYH1, TUBA4A, TUBB2A,
TUBE1, TUBGCP5, TWSG1, TXNRD1, TYSND1, TYW3, U2AF1L4, U2SURP, UBA6, UBA6-DT, UBAC1, UBAP1, UBASH3B, UBE2D1, UBE2L6, UBE2O, UBE2Q2P1, UBE3D, UBFD1, UBL7, UBOX5, UBR7, UFL1, ULBP1, ULK3,
UNC13B, UNC5B, UNC5C, UNC79, UQCRC1, UQCRH, USP15, USP2, USP4, USP45, USP53, UTP23, UTP25, UTP6, VAMP1, VCF1, VGLL2, VIRMA, VPS25, VPS33B, VPS36, VPS37D, VPS45, VPS4A, VPS72,
VPS8, VTI1A, WBP2, WDFY3-AS2, WDR27, WDR41, WDR70, WFDC10A, WIF1, WLS, WNK1, WRAP73, WRNIP1, XTBD1, XYLB, YAP1, YDJC, YKT6, YLPM1, YME1L1, YTHDF2, ZBBX, ZBED11, ZBTB33, ZBTB8A,
ZC3H10, ZC3H12D, ZC3H13, ZC3H7A, ZC3H7B, ZC3HAV1, ZC4H2, ZCCHC4, ZCCHC8, ZCCHC9, ZDHHC5, ZDHHC6, ZDHHC7, ZFAND4, ZFP62, ZFYVE19, ZFYVE28, ZFYVE9, ZNF114, ZNF133, ZNF140, ZNF180, ZNF197, ZNF212, ZNF219,
ZNF22, ZNF224, ZNF260, ZNF266, ZNF268, ZNF280A, ZNF280C, ZNF282, ZNF322, ZNF329, ZNF337, ZNF341, ZNF354A, ZNF354B, ZNF362, ZNF398, ZNF417, ZNF419, ZNF425, ZNF428, ZNF429, ZNF433, ZNF451, ZNF485, ZNF502,
ZNF530, ZNF548, ZNF554, ZNF555, ZNF575, ZNF589, ZNF593, ZNF594, ZNF600, ZNF607, ZNF627, ZNF649, ZNF655, ZNF674, ZNF691, ZNF695, ZNF697, ZNF701, ZNF707, ZNF746, ZNF75A, ZNF765, ZNF767P, ZNF781, ZNF783,
ZNF785, ZNF786, ZNF805, ZNF814, ZNF815P, ZNF83, ZNF860, ZNF883, ZNHIT1, ZNRF2, ZRANB2, ZSCAN12, ZSCAN21, ZSCAN23, ZSCAN25, ZSWIM8
